ZBTB33 (zinc finger and BTB domain containing 33) (part 4 of 4)
Homo sapiens, TFLink, small- and large-scale evidence

Targets, continued:
SLC25A29, SLC25A3, SLC25A30, SLC25A31, SLC25A32, SLC25A33, SLC25A34, SLC25A35, SLC25A36, SLC25A37, SLC25A39, SLC25A4, SLC25A40, SLC25A41, SLC25A42, SLC25A44, SLC25A45, SLC25A46, SLC25A47, SLC25A5, SLC25A51, SLC25A53, SLC25A6, SLC26A1, SLC26A10P,
SLC26A11, SLC26A2, SLC26A4, SLC26A6, SLC26A8, SLC27A1, SLC27A2, SLC27A3, SLC27A4, SLC27A5, SLC28A1, SLC29A1, SLC29A2, SLC29A3, SLC2A1, SLC2A10, SLC2A11, SLC2A14, SLC2A2, SLC2A3, SLC2A4, SLC2A4RG, SLC2A5, SLC2A8, SLC2A9,
SLC30A1, SLC30A10, SLC30A2, SLC30A3, SLC30A5, SLC30A6, SLC30A7, SLC30A8, SLC30A9, SLC31A1, SLC31A2, SLC33A1, SLC33A2, SLC34A1, SLC34A3, SLC35A1, SLC35A2, SLC35A3, SLC35A4, SLC35A5, SLC35B1, SLC35B2, SLC35B3, SLC35B4, SLC35D1,
SLC35D2, SLC35E1, SLC35E2A, SLC35E2B, SLC35E3, SLC35E4, SLC35F2, SLC35F3, SLC35F5, SLC35F6, SLC35G6, SLC35H1, SLC36A1, SLC36A4, SLC37A1, SLC37A2, SLC37A3, SLC38A1, SLC38A12, SLC38A2, SLC38A5, SLC38A6, SLC38A7, SLC38A9, SLC39A1,
SLC39A10, SLC39A11, SLC39A13, SLC39A14, SLC39A3, SLC39A4, SLC39A6, SLC39A7, SLC39A8, SLC39A9, SLC3A2, SLC41A2, SLC41A3, SLC43A2, SLC43A3, SLC44A1, SLC44A2, SLC45A4, SLC46A1, SLC46A3, SLC48A1, SLC49A3, SLC49A4, SLC4A1AP, SLC4A2,
SLC4A4, SLC4A7, SLC50A1, SLC51A, SLC51B, SLC52A2, SLC5A3, SLC5A6, SLC60A1, SLC60A2, SLC61A1, SLC66A1, SLC66A2, SLC66A3, SLC67A1, SLC6A12, SLC6A13, SLC6A16, SLC6A6, SLC6A8, SLC6A9, SLC71A1, SLC71A2, SLC71A3P, SLC75A1,
SLC7A11, SLC7A2, SLC7A5, SLC7A6, SLC7A6OS, SLC7A7, SLC7A8, SLC7A9, SLC8A3, SLC8B1, SLC9A1, SLC9A5, SLC9A6, SLC9A7, SLC9A8, SLC9B1, SLC9B2, SLC9D1, SLCO1A2, SLCO2B1, SLCO4A1, SLCO5A1, SLF1, SLF2, SLFN11,
SLFN12L, SLFN13, SLFN5, SLFNL1, SLIRP, SLITRK1, SLK, SLMAP, SLPI, SLTM, SLU7, SLX4IP, SLX9, SMAD1, SMAD2, SMAD3, SMAD4, SMAD5, SMAD6, SMAD7, SMAGP, SMAP1, SMAP2, SMARCA1, SMARCA2,
SMARCA5, SMARCAD1, SMARCAL1, SMARCB1, SMARCC1, SMARCC2, SMARCD1, SMARCD2, SMARCD3, SMARCE1, SMC1A, SMC1B, SMC2, SMC3, SMC4, SMC5, SMC6, SMCHD1, SMCO4, SMCR8, SMDT1, SMG1, SMG5, SMG6, SMG7,
SMG8, SMG9, SMIM10L1, SMIM12, SMIM13, SMIM14, SMIM15, SMIM18, SMIM19, SMIM26, SMIM29, SMIM30, SMIM36, SMIM7, SMIM8, SMKR1, SMLR1, SMNDC1, SMO, SMOC1, SMOX, SMPD1, SMPD2, SMPD3, SMPD4,
SMS, SMTN, SMTNL2, SMU1, SMUG1, SMURF1, SMURF2, SMYD3, SMYD4, SMYD5, SNAI2, SNAP23, SNAP29, SNAP47, SNAPC1, SNAPC2, SNAPC3, SNAPC4, SNAPC5, SND1, SNF8, SNIP1, SNN, SNORC, SNRK,
SNRNP200, SNRNP25, SNRNP27, SNRNP35, SNRNP40, SNRNP48, SNRNP70, SNRPA, SNRPA1, SNRPB, SNRPB2, SNRPC, SNRPD1, SNRPD2, SNRPD3, SNRPE, SNRPF, SNRPG, SNTB1, SNTB2, SNU13, SNUPN, SNW1, SNX1, SNX10,
SNX11, SNX12, SNX14, SNX15, SNX16, SNX17, SNX19, SNX2, SNX21, SNX22, SNX25, SNX27, SNX29, SNX3, SNX31, SNX32, SNX33, SNX4, SNX5, SNX6, SNX8, SOAT1, SOCS2, SOCS3, SOCS4,
SOCS5, SOCS6, SOCS7, SOD1, SOD2, SOHLH2, SON, SORBS1, SORBS2, SORBS3, SORD, SORL1, SOS1, SOS2, SOST, SOWAHA, SOWAHC, SOX10, SOX12, SOX13, SOX21, SOX30, SOX6, SOX7, SOX8,
SP1, SP100, SP140, SP140L, SP2, SP3, SP4, SP5, SP6, SP7, SP8, SPA17, SPACA1, SPACA3, SPACA5, SPACA6, SPAG1, SPAG16, SPAG17, SPAG4, SPAG5, SPAG6, SPAG7, SPAG8, SPAG9,
SPART, SPAST, SPATA1, SPATA12, SPATA17, SPATA2, SPATA20, SPATA22, SPATA24, SPATA2L, SPATA32, SPATA33, SPATA4, SPATA46, SPATA6L, SPATC1, SPATC1L, SPATS2, SPATS2L, SPC25, SPCS1, SPCS2, SPCS3, SPDEF, SPDL1,
SPDYA, SPECC1, SPECC1L, SPEF1, SPEF2, SPEG, SPEN, SPESP1, SPG11, SPG21, SPG7, SPHK1, SPHK2, SPIB, SPICE1, SPIDR, SPIN1, SPIN2A, SPIN2B, SPINDOC, SPINK9, SPINT2, SPIRE1, SPIRE2, SPMIP3,
SPMIP4, SPMIP6, SPMIP8, SPN, SPNS1, SPOCK2, SPON1, SPON2, SPOP, SPOPL, SPP2, SPPL2A, SPPL2B, SPPL3, SPR, SPRED1, SPRED2, SPRED3, SPRING, SPRTN, SPRY1, SPRY2, SPRY4, SPRYD3, SPRYD4,
SPRYD7, SPSB2, SPSB3, SPTAN1, SPTB, SPTBN4, SPTBN5, SPTLC1, SPTLC2, SPTSSA, SPTSSB, SPTY2D1, SQLE, SQOR, SQSTM1, SRA1, SRBD1, SRCAP, SRCIN1, SRD5A1, SREBF1, SREBF2, SREK1, SREK1IP1, SRF,
SRFBP1, SRGAP1, SRGAP3, SRGN, SRI, SRM, SRP19, SRP54, SRP68, SRP9, SRPK1, SRPK2, SRPK3, SRPRA, SRPRB, SRR, SRRD, SRRM1, SRRM2, SRRM3, SRRM5, SRRT, SRSF1, SRSF10, SRSF11,
SRSF2, SRSF3, SRSF4, SRSF5, SRSF6, SRSF7, SRSF8, SRSF9, SS18, SS18L2, SSB, SSBP1, SSBP2, SSBP3, SSBP4, SSC5D, SSH1, SSH2, SSH3, SSMEM1, SSNA1, SSR1, SSR2, SSR3, SSR4,
SSRP1, SSTR5, SSU72, SSX2IP, ST13, ST20, ST3GAL1, ST3GAL2, ST3GAL3, ST3GAL4, ST3GAL5, ST3GAL6, ST6GAL1, ST6GAL2, ST6GALNAC2, ST6GALNAC4, ST6GALNAC6, ST7, ST7L, ST8SIA1, ST8SIA4, ST8SIA6, STAB1, STAG1, STAG2,
STAG3, STAM, STAM2, STAMBP, STAP2, STAR, STARD10, STARD3, STARD3NL, STARD4, STARD5, STARD6, STARD7, STARD9, STAT1, STAT2, STAT3, STAT6, STAU1, STAU2, STC2, STEAP1, STEAP1B, STEAP2, STEEP1,
STIL, STIM1, STIM2, STIMATE-MUSTN1, STING1, STIP1, STK10, STK11, STK11IP, STK16, STK17A, STK17B, STK24, STK25, STK26, STK31, STK32C, STK33, STK35, STK36, STK38, STK38L, STK4, STK40, STKLD1,
STMN1, STMN3, STMP1, STN1, STOM, STOML1, STOML2, STON2, STOX1, STPG1, STPG2, STRA6, STRADA, STRADB, STRAP, STRBP, STRIP1, STRN, STRN3, STRN4, STT3A, STT3B, STUB1, STUM, STX10,
STX11, STX12, STX16, STX16-NPEPL1, STX18, STX1A, STX1B, STX2, STX3, STX4, STX6, STX8, STXBP1, STXBP2, STXBP3, STXBP4, STXBP5, STYK1, STYX, STYXL1, SUB1, SUCLA2, SUCLG1, SUCO, SUDS3,
SUFU, SUGCT, SUGP1, SUGP2, SUGT1, SULT1A2, SULT1B1, SULT2A1, SULT2B1, SULT6B1, SUMF1, SUMF2, SUMO1, SUMO2, SUMO3, SUMO4, SUN1, SUN2, SUOX, SUPT16H, SUPT20H, SUPT3H, SUPT4H1, SUPT5H, SUPT6H,
SUPT7L, SUPV3L1, SURF2, SURF4, SURF6, SUSD1, SUSD3, SUSD4, SUV39H1, SUV39H2, SUZ12, SVBP, SVIP, SVOPL, SWAP70, SWI5, SWT1, SYAP1, SYBU, SYCE1, SYCE1L, SYCE2, SYCP1, SYCP2, SYCP3,
SYDE2, SYF2, SYMPK, SYN1, SYN3, SYNC, SYNCRIP, SYNE1, SYNE4, SYNGAP1, SYNGR2, SYNGR3, SYNGR4, SYNJ1, SYNJ2, SYNJ2BP, SYNJ2BP-COX16, SYNM, SYNPO, SYNPO2L, SYNRG, SYP, SYPL1, SYS1, SYS1-DBNDD2,
SYT10, SYT11, SYT14, SYT16, SYT17, SYT6, SYT7, SYT8, SYTL1, SYTL2, SYTL3, SYVN1, SZRD1, TAB1, TAB2, TAB3, TACC1, TACC3, TACO1, TACR1, TACR2, TACSTD2, TADA1, TADA2B, TADA3,
TAF1, TAF10, TAF11, TAF12, TAF13, TAF15, TAF1A, TAF1B, TAF1C, TAF1D, TAF2, TAF3, TAF4, TAF4B, TAF5, TAF5L, TAF6L, TAF7, TAF7L, TAF8, TAF9, TAF9B, TAFA2, TAFAZZIN, TAGLN2,
TAL1, TALDO1, TAMM41, TANC1, TANGO2, TANGO6, TANK, TAOK1, TAOK2, TAOK3, TAP1, TAP2, TAPBP, TAPBPL, TAPT1, TARBP1, TARBP2, TARDBP, TARS1, TARS2, TAS1R1, TAS1R3, TAS2R13, TAS2R14, TAS2R31,
TASOR, TASOR2, TAT, TATDN1, TATDN2, TATDN3, TAX1BP1, TAX1BP3, TBC1D1, TBC1D10A, TBC1D10B, TBC1D10C, TBC1D12, TBC1D13, TBC1D14, TBC1D15, TBC1D16, TBC1D17, TBC1D19, TBC1D2, TBC1D22A, TBC1D22B, TBC1D23, TBC1D24, TBC1D25,
TBC1D2B, TBC1D30, TBC1D31, TBC1D4, TBC1D5, TBC1D7, TBC1D8, TBC1D8B, TBC1D9B, TBCA, TBCB, TBCC, TBCCD1, TBCD, TBCE, TBCK, TBK1, TBKBP1, TBL1X, TBL1XR1, TBL2, TBL3, TBP, TBPL1, TBPL2,
TBX10, TBX15, TBX18, TBX21, TBX3, TBX6, TBXAS1, TCAF1, TCAIM, TCEA1, TCEA2, TCEA3, TCEAL1, TCEANC, TCEANC2, TCERG1, TCF12, TCF15, TCF19, TCF24, TCF25, TCF3, TCF4, TCF7, TCF7L2,
TCFL5, TCHP, TCIM, TCIRG1, TCL1A, TCOF1, TCP1, TCP10L, TCP11, TCP11L1, TCP11L2, TCTA, TCTN1, TCTN3, TDG, TDP1, TDP2, TDRD1, TDRD12, TDRD15, TDRD3, TDRD7, TDRKH, TDRP, TEAD1,
TEAD2, TEC, TECPR1, TECPR2, TECR, TECTB, TEDC1, TEDC2, TEF, TEFM, TEKT2, TEKT3, TEKT5, TEKTIP1, TELO2, TEN1, TENT2, TENT4A, TENT4B, TENT5A, TENT5B, TENT5D, TEP1, TEPSIN, TERB1,
TERB2, TERF1, TERF2, TERF2IP, TERT, TESC, TESMIN, TESPA1, TET2, TET3, TEX10, TEX12, TEX13C, TEX14, TEX2, TEX22, TEX261, TEX28, TEX30, TEX38, TEX55, TEX56P, TEX9, TF, TFAM,
TFAP2A, TFAP2C, TFAP4, TFB1M, TFB2M, TFCP2, TFDP1, TFDP2, TFEB, TFF1, TFG, TFIP11, TFPI2, TFPT, TFR2, TFRC, TGDS, TGFB1, TGFB1I1, TGFB2, TGFBI, TGFBR2, TGFBR3, TGFBR3L, TGIF1,
TGM2, TGM5, TGOLN2, TGS1, TH, THADA, THAP1, THAP10, THAP11, THAP12, THAP2, THAP3, THAP4, THAP5, THAP6, THAP7, THAP8, THAP9, THBD, THBS3, THBS4, THEM4, THEM5, THEM6, THG1L,
THNSL1, THNSL2, THOC1, THOC2, THOC3, THOC5, THOC6, THOP1, THPO, THRA, THRAP3, THSD4, THSD8, THTPA, THUMPD1, THUMPD2, THUMPD3, THYN1, TIA1, TIAL1, TIAM1, TICAM1, TICAM2, TICRR, TIE1,
TIFA, TIGAR, TIGD1, TIGD2, TIGD4, TIGD5, TIGD6, TIGD7, TIGIT, TIMCC, TIMELESS, TIMM10, TIMM10B, TIMM13, TIMM17A, TIMM21, TIMM22, TIMM23, TIMM23B, TIMM29, TIMM44, TIMM50, TIMM8A, TIMM8B, TIMM9,
TIMMDC1, TINAGL1, TINF2, TIPARP, TIPE1, TIPIN, TIPRL, TJAP1, TJP1, TJP2, TJP3, TK1, TK2, TKFC, TKT, TKTL1, TKTL2, TLCD1, TLCD2, TLCD3B, TLE1, TLE3, TLE4, TLE5, TLE6,
TLK1, TLK2, TLN1, TLN2, TLNRD1, TLR1, TLR10, TLR5, TM2D1, TM2D2, TM2D3, TM4SF1, TM4SF19, TM4SF4, TM4SF5, TM7SF2, TM7SF3, TM9SF1, TM9SF2, TM9SF4, TMA16, TMA7, TMBIM1, TMBIM4, TMBIM6,
TMC1, TMC4, TMC5, TMC6, TMC8, TMCC1, TMCC3, TMCO1, TMCO6, TMED1, TMED10, TMED2, TMED4, TMED5, TMED7, TMED9, TMEFF2, TMEM100, TMEM101, TMEM102, TMEM105, TMEM106A, TMEM106B, TMEM106C, TMEM107,
TMEM11, TMEM115, TMEM116, TMEM117, TMEM120A, TMEM120B, TMEM123, TMEM126A, TMEM126B, TMEM127, TMEM128, TMEM129, TMEM130, TMEM131, TMEM131L, TMEM132A, TMEM134, TMEM135, TMEM138, TMEM140, TMEM141, TMEM143, TMEM147, TMEM14A, TMEM14B,
TMEM14C, TMEM150A, TMEM150B, TMEM156, TMEM160, TMEM161A, TMEM161B, TMEM164, TMEM165, TMEM167A, TMEM167B, TMEM168, TMEM169, TMEM170A, TMEM171, TMEM175, TMEM179, TMEM179B, TMEM18, TMEM181, TMEM182, TMEM183A, TMEM184A, TMEM184B, TMEM185A,
TMEM185B, TMEM186, TMEM187, TMEM198, TMEM200B, TMEM201, TMEM203, TMEM204, TMEM205, TMEM208, TMEM209, TMEM212, TMEM214, TMEM216, TMEM217, TMEM219, TMEM220, TMEM222, TMEM223, TMEM225B, TMEM229B, TMEM230, TMEM231, TMEM232, TMEM234,
TMEM238, TMEM242, TMEM243, TMEM245, TMEM248, TMEM25, TMEM250, TMEM254, TMEM256, TMEM256-PLSCR3, TMEM258, TMEM259, TMEM260, TMEM263, TMEM266, TMEM267, TMEM268, TMEM273, TMEM33, TMEM35B, TMEM37, TMEM38A, TMEM39A, TMEM39B, TMEM41A,
TMEM41B, TMEM42, TMEM43, TMEM44, TMEM45A, TMEM50B, TMEM54, TMEM59, TMEM60, TMEM62, TMEM63B, TMEM63C, TMEM65, TMEM68, TMEM69, TMEM70, TMEM79, TMEM80, TMEM82, TMEM86A, TMEM87A, TMEM87B, TMEM8B, TMEM9, TMEM91,
TMEM94, TMEM97, TMEM9B, TMF1, TMOD2, TMOD3, TMPO, TMPPE, TMPRSS12, TMPRSS2, TMPRSS4, TMPRSS6, TMPRSS9, TMSB10, TMSB15A, TMSB15B, TMSB4X, TMT1B, TMTC1, TMTC2, TMTC3, TMUB1, TMUB2, TMX1, TMX2,
TMX3, TMX4, TNC, TNF, TNFAIP1, TNFAIP2, TNFAIP3, TNFAIP8, TNFRSF10A, TNFRSF10B, TNFRSF10C, TNFRSF10D, TNFRSF11A, TNFRSF12A, TNFRSF14, TNFRSF17, TNFRSF1A, TNFRSF1B, TNFRSF21, TNFRSF25, TNFRSF4, TNFRSF6B, TNFRSF8, TNFSF10, TNFSF12,
TNFSF13B, TNFSF14, TNFSF9, TNIK, TNIP1, TNIP2, TNK1, TNK2, TNKS, TNKS2, TNNC1, TNNC2, TNNI2, TNNI3K, TNNT1, TNPO1, TNPO2, TNPO3, TNRC18, TNRC6A, TNRC6B, TNRC6C, TNS1, TNS2, TNS3,
TNS4, TNXB, TOB1, TOB2, TOE1, TOGARAM1, TOLLIP, TOM1, TOM1L1, TOM1L2, TOMM20, TOMM22, TOMM34, TOMM40, TOMM40L, TOMM5, TOMM6, TOMM7, TONSL, TOP1, TOP1MT, TOP2A, TOP2B, TOP3A, TOP3B,
TOP6BL, TOPAZ1, TOPBP1, TOR1A, TOR1AIP1, TOR1AIP2, TOR1B, TOR2A, TOR3A, TOR4A, TOX2, TOX4, TP53, TP53BP2, TP53I11, TP53I13, TP53I3, TP53INP1, TP53RK, TP73, TPBG, TPCN1, TPCN2, TPD52, TPD52L2,
TPGS1, TPGS2, TPI1, TPK1, TPM1, TPM3, TPM4, TPMT, TPP2, TPPP3, TPR, TPRA1, TPRG1, TPRG1L, TPRKB, TPRN, TPST1, TPST2, TPT1, TPTE, TRA2A, TRA2B, TRABD, TRABD2A, TRABD2B,
TRAF2, TRAF3, TRAF3IP2, TRAF4, TRAF5, TRAF6, TRAF7, TRAFD1, TRAJ22, TRAJ41, TRAJ42, TRAJ7, TRAK1, TRAK2, TRAM1, TRAM2, TRANK1, TRAP1, TRAPPC1, TRAPPC10, TRAPPC11, TRAPPC12, TRAPPC13, TRAPPC14, TRAPPC2,
TRAPPC2B, TRAPPC2L, TRAPPC3, TRAPPC4, TRAPPC5, TRAPPC6A, TRAPPC6B, TRAPPC8, TRAPPC9, TRAV13-2, TRAV40, TRAV41, TRBV13, TRBV20OR9-2, TRDMT1, TRERF1, TREX1, TREX2, TRGV1, TRIAP1, TRIB1, TRIB2, TRIB3, TRIM14, TRIM16,
TRIM16L, TRIM23, TRIM24, TRIM25, TRIM26, TRIM27, TRIM28, TRIM3, TRIM32, TRIM33, TRIM35, TRIM36, TRIM37, TRIM38, TRIM39, TRIM4, TRIM41, TRIM44, TRIM45, TRIM46, TRIM47, TRIM5, TRIM50, TRIM52, TRIM56,
TRIM59, TRIM63, TRIM65, TRIM66, TRIM67, TRIM69, TRIM7, TRIM71, TRIM74, TRIM8, TRIML2, TRIO, TRIOBP, TRIP10, TRIP11, TRIP12, TRIP4, TRIP6, TRIQK, TRIR, TRIT1, TRMO, TRMT1, TRMT10A, TRMT10B,
TRMT10C, TRMT11, TRMT112, TRMT13, TRMT1L, TRMT2A, TRMT44, TRMT5, TRMT6, TRMT61B, TRMU, TRNAU1AP, TRNP1, TRNT1, TROAP, TRPC1, TRPC4AP, TRPM2, TRPM4, TRPM7, TRPM8, TRPS1, TRPT1, TRPV2, TRPV3,
TRRAP, TRUB1, TRUB2, TSACC, TSC1, TSC2, TSC22D1, TSC22D2, TSC22D3, TSC22D4, TSEN15, TSEN2, TSEN34, TSEN54, TSFM, TSG101, TSGA10, TSHZ2, TSKU, TSLIG1, TSLIG2, TSLIG3A, TSLIG3B, TSLIG3C, TSLP,
TSN, TSNARE1, TSNAX, TSNAX-DISC1, TSNAXIP1, TSPAN1, TSPAN10, TSPAN13, TSPAN14, TSPAN15, TSPAN19, TSPAN31, TSPAN33, TSPAN4, TSPAN5, TSPAN9, TSPOAP1, TSPYL1, TSPYL2, TSPYL4, TSPYL5, TSPYL6, TSR1, TSR2, TSR3,
TSSC4, TSSK3, TSSK6, TSTD1, TSTD2, TSTD3P, TTBK1, TTBK2, TTC1, TTC12, TTC13, TTC14, TTC16, TTC17, TTC19, TTC21B, TTC23, TTC23L, TTC24, TTC27, TTC28, TTC3, TTC31, TTC32, TTC33,
TTC36, TTC38, TTC39A, TTC39C, TTC4, TTC5, TTC7A, TTC7B, TTC8, TTC9, TTC9C, TTF2, TTI1, TTI2, TTK, TTLL1, TTLL10, TTLL11, TTLL12, TTLL3, TTLL4, TTLL5, TTLL7, TTLL9, TTPAL,
TTR, TTYH1, TTYH2, TTYH3, TUBA1A, TUBA1B, TUBA1C, TUBA3C, TUBA3D, TUBA4A, TUBB, TUBB2A, TUBB2B, TUBB3, TUBB4B, TUBB6, TUBD1, TUBE1, TUBG1, TUBG2, TUBGCP2, TUBGCP3, TUBGCP4, TUBGCP5, TUBGCP6,
TUFM, TUFT1, TULP2, TULP3, TULP4, TUSC2, TUSC3, TUT1, TUT4, TUT7, TVP23A, TVP23B, TVP23C, TWF2, TWIST1, TWNK, TWSG1, TXLNA, TXLNB, TXLNG, TXN, TXN2, TXNDC11, TXNDC12, TXNDC15,
TXNDC16, TXNDC17, TXNDC5, TXNDC9, TXNIP, TXNL1, TXNL4A, TXNL4B, TXNRD1, TXNRD2, TXNRD3, TYK2, TYMP, TYMS, TYROBP, TYSND1, TYW1, TYW1B, TYW2, TYW3, TYW5, TZMP1, U2AF1L4, U2AF2, U2SURP,
UAP1, UAP1L1, UBA1, UBA2, UBA5, UBA52, UBA6, UBA7, UBAC1, UBAC2, UBALD1, UBALD2, UBAP1L, UBAP2, UBAP2L, UBB, UBC, UBE2A, UBE2B, UBE2C, UBE2D1, UBE2D2, UBE2D3, UBE2D4, UBE2E1,
UBE2E2, UBE2E3, UBE2F, UBE2F-SCLY, UBE2G1, UBE2G2, UBE2H, UBE2I, UBE2J1, UBE2J2, UBE2K, UBE2L3, UBE2L6, UBE2M, UBE2N, UBE2O, UBE2Q1, UBE2Q2, UBE2R2, UBE2S, UBE2T, UBE2V1, UBE2V2, UBE2W, UBE2Z,
UBE3A, UBE3B, UBE3C, UBE3D, UBE4A, UBE4B, UBFD1, UBL3, UBL5, UBL7, UBLCP1, UBN1, UBN2, UBOX5, UBP1, UBQLN1, UBQLN4, UBR1, UBR2, UBR3, UBR4, UBR5, UBR7, UBTD1, UBTF,
UBXN1, UBXN11, UBXN2A, UBXN2B, UBXN4, UBXN6, UBXN7, UBXN8, UCHL1, UCHL3, UCHL5, UCK1, UCKL1, UCN2, UCP2, UEVLD, UFC1, UFL1, UFM1, UFSP1, UFSP2, UGCG, UGDH, UGGT1, UGGT2,
UGP2, UGT1A3, UGT1A4, UGT1A9, UGT2A3, UGT2B10, UGT2B11, UGT2B15, UGT2B4, UGT2B7, UGT3A1, UHRF1, UHRF2, UIMC1, ULBP1, ULBP3, ULK1, ULK2, ULK3, ULK4, UMAD1, UMOD, UMODL1, UMPS, UNC119,
UNC13B, UNC13D, UNC45A, UNC50, UNC5B, UNC79, UNC93B1, UNG, UNK, UNKL, UPB1, UPF1, UPF2, UPF3A, UPF3B, UPK1B, UPK3BL1, UPP1, UPRT, UQCC1, UQCC3, UQCC4, UQCC5, UQCC6, UQCR10,
UQCR11, UQCRB, UQCRC1, UQCRC2, UQCRH, UQCRQ, URB2, URGCP, URM1, UROC1, UROD, UROS, USE1, USF1, USF2, USH1C, USH1G, USHBP1, USO1, USP1, USP10, USP11, USP12, USP13, USP14,
USP15, USP16, USP2, USP20, USP21, USP22, USP24, USP27X, USP28, USP3, USP30, USP31, USP32, USP33, USP34, USP35, USP36, USP37, USP38, USP39, USP4, USP40, USP42, USP43, USP46,
USP47, USP48, USP49, USP5, USP50, USP51, USP53, USP54, USP6NL, USP7, USP8, USP9X, USPL1, UST, UTP11, UTP14A, UTP15, UTP18, UTP23, UTP25, UTP3, UTP6, UTRN, UTS2B, UVSSA,
UXS1, UXT, VAC14, VAMP1, VAMP3, VAMP4, VAMP7, VAMP8, VANGL1, VANGL2, VAPA, VARS1, VARS2, VASH1, VASH2, VASN, VASP, VAT1, VAV1, VAV2, VBP1, VCAM1, VCF1, VCF2, VCL,
VCP, VCPIP1, VCPKMT, VDAC1, VDAC2, VDAC3, VDR, VEGFA, VEZF1, VEZT, VGF, VGLL4, VHL, VILL, VIM, VIPAS39, VIPR1, VIRMA, VKORC1, VKORC1L1, VMA12, VMA22, VMAC, VMO1, VMP1,
VNN1, VNN3P, VOPP1, VPS11, VPS13B, VPS13C, VPS13D, VPS16, VPS18, VPS25, VPS26A, VPS26B, VPS26C, VPS28, VPS29, VPS33A, VPS33B, VPS35, VPS35L, VPS36, VPS37A, VPS37B, VPS37C, VPS37D, VPS41,
VPS45, VPS4A, VPS4B, VPS50, VPS51, VPS52, VPS53, VPS72, VPS8, VPS9D1, VRK1, VRK2, VRK3, VRTN, VSIG10, VSIG4, VSIR, VSNL1, VSTM2L, VSTM5, VTA1, VTI1A, VTI1B, VTN, VWA1,
VWA3B, VWA5B2, VWA7, VWA8, WAC, WAPL, WARS1, WARS2, WAS, WASF1, WASF2, WASHC2A, WASHC2C, WASHC3, WASHC4, WASHC5, WASL, WBP1, WBP11, WBP1L, WBP2, WBP2NL, WBP4, WDCP, WDFY1,
WDFY2, WDFY4, WDHD1, WDPCP, WDR1, WDR11, WDR12, WDR13, WDR18, WDR19, WDR20, WDR24, WDR25, WDR26, WDR27, WDR3, WDR31, WDR33, WDR35, WDR36, WDR37, WDR38, WDR4, WDR41, WDR43,
WDR44, WDR45, WDR45B, WDR46, WDR47, WDR48, WDR5, WDR53, WDR54, WDR55, WDR59, WDR5B, WDR6, WDR62, WDR64, WDR7, WDR70, WDR73, WDR74, WDR75, WDR76, WDR77, WDR81, WDR82, WDR83,
WDR83OS, WDR86, WDR87, WDR89, WDR90, WDR91, WDR93, WDR97, WDSUB1, WDTC1, WEE1, WFDC3, WFIKKN1, WFIKKN2, WHAMM, WHR1, WHRN, WIF1, WIPF1, WIPF2, WIPI2, WIZ, WLS, WNK1, WNK3,
WNK4, WNT1, WNT10A, WNT11, WNT16, WNT2B, WNT5B, WNT7B, WNT9A, WRAP53, WRAP73, WRN, WRNIP1, WSB1, WSB2, WT1, WTAP, WTIP, WWC2, WWC3, WWOX, WWP1, WWP2, WWTR1, XAB2,
XBP1, XDH, XKR9, XPC, XPNPEP1, XPNPEP3, XPO1, XPO4, XPO5, XPO6, XPO7, XPOT, XPR1, XRCC1, XRCC2, XRCC3, XRCC4, XRCC5, XRCC6, XRN1, XRN2, XRRA1, XTBD1, XXYLT1, XYLT2,
YAE1, YAF2, YAP1, YARS1, YARS2, YBEY, YBX1, YBX2, YDJC, YEATS2, YEATS4, YES1, YIF1A, YIF1B, YIPF2, YIPF3, YIPF4, YIPF5, YIPF6, YIPF7, YJU2, YJU2B, YKT6, YLPM1, YME1L1,
YOD1, YPEL2, YPEL3, YPEL5, YTHDC1, YTHDC2, YTHDF1, YTHDF2, YTHDF3, YWHAB, YWHAE, YWHAG, YWHAH, YWHAQ, YWHAZ, YY1, YY1AP1, ZAP70, ZAR1, ZAR1L, ZBBX, ZBED1, ZBED11, ZBED3, ZBED4,
ZBED5, ZBED6, ZBED8, ZBED8L, ZBP1, ZBTB1, ZBTB10, ZBTB11, ZBTB12, ZBTB14, ZBTB16, ZBTB17, ZBTB18, ZBTB20, ZBTB21, ZBTB22, ZBTB25, ZBTB26, ZBTB3, ZBTB32, ZBTB33, ZBTB34, ZBTB35, ZBTB37, ZBTB38,
ZBTB4, ZBTB40, ZBTB41, ZBTB42, ZBTB43, ZBTB45, ZBTB47, ZBTB48, ZBTB49, ZBTB5, ZBTB6, ZBTB7B, ZBTB9, ZC2HC1A, ZC2HC1C, ZC3H10, ZC3H11A, ZC3H11D, ZC3H12A, ZC3H12C, ZC3H12D, ZC3H13, ZC3H14, ZC3H15, ZC3H18,
ZC3H3, ZC3H4, ZC3H6, ZC3H7A, ZC3H7B, ZC3H8, ZC3HAV1, ZC3HAV1L, ZC3HC1, ZCCHC10, ZCCHC14, ZCCHC17, ZCCHC18, ZCCHC2, ZCCHC24, ZCCHC4, ZCCHC7, ZCCHC8, ZCCHC9, ZCWPW1, ZCWPW2, ZDHHC1, ZDHHC12, ZDHHC13, ZDHHC14,
ZDHHC16, ZDHHC17, ZDHHC19, ZDHHC21, ZDHHC24, ZDHHC3, ZDHHC4, ZDHHC5, ZDHHC6, ZDHHC7, ZEB1, ZEB2, ZER1, ZFAND1, ZFAND2A, ZFAND2B, ZFAND3, ZFAND4, ZFAND5, ZFAND6, ZFAT, ZFC3H1, ZFHX2, ZFHX4, ZFP1,
ZFP14, ZFP2, ZFP28, ZFP3, ZFP30, ZFP36, ZFP36L1, ZFP36L2, ZFP37, ZFP41, ZFP57, ZFP62, ZFP64, ZFP69B, ZFP91, ZFP91-CNTF, ZFPL1, ZFPM2, ZFR, ZFR2, ZFTRAF1, ZFX, ZFYVE1, ZFYVE16, ZFYVE19,
ZFYVE21, ZFYVE26, ZFYVE27, ZFYVE28, ZFYVE9, ZGPAT, ZGRF1, ZHX1, ZHX1-C8orf76, ZHX2, ZHX3, ZIC2, ZIC5, ZIK1, ZKSCAN1, ZKSCAN2, ZKSCAN3, ZKSCAN4, ZKSCAN5, ZKSCAN7, ZKSCAN8, ZMAT1, ZMAT2, ZMAT3, ZMAT5,
ZMIZ1, ZMIZ2, ZMPSTE24, ZMYM2, ZMYM3, ZMYM4, ZMYM5, ZMYM6, ZMYND10, ZMYND12, ZMYND8, ZNF10, ZNF100, ZNF101, ZNF106, ZNF107, ZNF112, ZNF114, ZNF117, ZNF12, ZNF121, ZNF133, ZNF134, ZNF135, ZNF136,
ZNF140, ZNF141, ZNF142, ZNF143, ZNF146, ZNF148, ZNF155, ZNF16, ZNF160, ZNF165, ZNF169, ZNF17, ZNF174, ZNF175, ZNF177, ZNF18, ZNF180, ZNF181, ZNF182, ZNF184, ZNF185, ZNF189, ZNF19, ZNF195, ZNF197,
ZNF2, ZNF200, ZNF202, ZNF205, ZNF207, ZNF211, ZNF212, ZNF213, ZNF217, ZNF219, ZNF221, ZNF222, ZNF223, ZNF224, ZNF225, ZNF226, ZNF227, ZNF23, ZNF230, ZNF232, ZNF233, ZNF234, ZNF235, ZNF236, ZNF239,
ZNF24, ZNF248, ZNF25, ZNF250, ZNF251, ZNF254, ZNF256, ZNF26, ZNF260, ZNF263, ZNF264, ZNF266, ZNF267, ZNF268, ZNF273, ZNF274, ZNF276, ZNF277, ZNF28, ZNF280B, ZNF280C, ZNF280D, ZNF281, ZNF282, ZNF283,
ZNF284, ZNF285, ZNF286A, ZNF286B, ZNF292, ZNF296, ZNF3, ZNF30, ZNF300, ZNF302, ZNF304, ZNF316, ZNF317, ZNF318, ZNF32, ZNF320, ZNF321P, ZNF324B, ZNF326, ZNF329, ZNF331, ZNF333, ZNF334, ZNF335, ZNF337,
ZNF33A, ZNF33B, ZNF34, ZNF341, ZNF343, ZNF345, ZNF346, ZNF35, ZNF350, ZNF354A, ZNF354B, ZNF354C, ZNF358, ZNF367, ZNF37A, ZNF383, ZNF384, ZNF391, ZNF394, ZNF395, ZNF397, ZNF398, ZNF404, ZNF407, ZNF408,
ZNF41, ZNF410, ZNF414, ZNF416, ZNF417, ZNF418, ZNF419, ZNF420, ZNF425, ZNF426, ZNF429, ZNF430, ZNF431, ZNF432, ZNF436, ZNF44, ZNF440, ZNF441, ZNF442, ZNF443, ZNF444, ZNF446, ZNF45, ZNF451, ZNF460,
ZNF461, ZNF468, ZNF470, ZNF471, ZNF473, ZNF474, ZNF48, ZNF484, ZNF485, ZNF488, ZNF490, ZNF491, ZNF496, ZNF497, ZNF500, ZNF501, ZNF502, ZNF503, ZNF507, ZNF510, ZNF511, ZNF511-PRAP1, ZNF512, ZNF512B, ZNF513,
ZNF514, ZNF517, ZNF518A, ZNF519, ZNF524, ZNF525, ZNF526, ZNF527, ZNF528, ZNF529, ZNF530, ZNF532, ZNF534, ZNF540, ZNF543, ZNF544, ZNF546, ZNF547, ZNF548, ZNF549, ZNF550, ZNF551, ZNF552, ZNF554, ZNF555,
ZNF557, ZNF558, ZNF559, ZNF560, ZNF561, ZNF562, ZNF563, ZNF564, ZNF565, ZNF566, ZNF567, ZNF568, ZNF569, ZNF57, ZNF570, ZNF571, ZNF572, ZNF573, ZNF574, ZNF575, ZNF576, ZNF577, ZNF578, ZNF579, ZNF580,
ZNF581, ZNF582, ZNF584, ZNF585A, ZNF585B, ZNF586, ZNF587, ZNF587B, ZNF589, ZNF592, ZNF593, ZNF594, ZNF596, ZNF597, ZNF598, ZNF599, ZNF600, ZNF605, ZNF606, ZNF607, ZNF608, ZNF609, ZNF610, ZNF611, ZNF613,
ZNF614, ZNF615, ZNF620, ZNF621, ZNF622, ZNF623, ZNF624, ZNF627, ZNF628, ZNF629, ZNF630, ZNF638, ZNF639, ZNF644, ZNF646, ZNF649, ZNF652, ZNF653, ZNF654, ZNF655, ZNF658, ZNF667, ZNF668, ZNF669, ZNF670,
ZNF670-ZNF695, ZNF671, ZNF672, ZNF674, ZNF677, ZNF678, ZNF684, ZNF687, ZNF688, ZNF689, ZNF691, ZNF692, ZNF695, ZNF696, ZNF697, ZNF699, ZNF7, ZNF70, ZNF700, ZNF701, ZNF706, ZNF707, ZNF708, ZNF709, ZNF710,
ZNF714, ZNF717, ZNF718, ZNF721, ZNF724, ZNF736, ZNF738, ZNF74, ZNF740, ZNF747, ZNF749, ZNF75A, ZNF75D, ZNF76, ZNF761, ZNF764, ZNF765, ZNF766, ZNF768, ZNF770, ZNF771, ZNF772, ZNF773, ZNF774, ZNF775,
ZNF776, ZNF778, ZNF780A, ZNF781, ZNF782, ZNF783, ZNF784, ZNF785, ZNF786, ZNF787, ZNF788P, ZNF789, ZNF79, ZNF790, ZNF791, ZNF792, ZNF793, ZNF799, ZNF8, ZNF800, ZNF804B, ZNF805, ZNF808, ZNF81, ZNF813,
ZNF814, ZNF816, ZNF821, ZNF823, ZNF827, ZNF829, ZNF83, ZNF830, ZNF837, ZNF839, ZNF84, ZNF843, ZNF844, ZNF846, ZNF850, ZNF852, ZNF860, ZNF862, ZNF865, ZNF875, ZNF878, ZNF879, ZNF880, ZNF888, ZNF891,
ZNF91, ZNF92, ZNFX1, ZNG1A, ZNG1B, ZNG1C, ZNG1E, ZNHIT1, ZNHIT2, ZNHIT3, ZNHIT6, ZNRD2, ZNRF1, ZNRF2, ZPBP2, ZPR1, ZRANB2, ZRANB3, ZRSR2, ZSCAN12, ZSCAN16, ZSCAN18, ZSCAN2, ZSCAN20, ZSCAN21,
ZSCAN22, ZSCAN23, ZSCAN25, ZSCAN26, ZSCAN29, ZSCAN30, ZSCAN31, ZSCAN32, ZSCAN4, ZSCAN5A, ZSCAN9, ZSWIM1, ZSWIM3, ZSWIM4, ZSWIM6, ZSWIM7, ZSWIM8, ZSWIM9, ZUP1, ZW10, ZWILCH, ZYG11A, ZYG11B, ZYX, ZZEF1,
ZZZ3
